Organism: Homo sapiens
Source: IntOGen compendium of mutational cancer drivers

Drivers (24):
- ARID1A (AT-rich interaction domain 1A): loss of function, (11% of 57 samples, TCGA_WXS_UCS)
- U2AF1 (U2 small nuclear RNA auxiliary factor 1): activating, (4% of 57 samples, TCGA_WXS_UCS)
- KMT2D (lysine methyltransferase 2D): activating, (9% of 57 samples, TCGA_WXS_UCS)
- HIP1 (huntingtin interacting protein 1): activating, (5% of 57 samples, TCGA_WXS_UCS)
- KRAS (KRas proto-oncogene, GTPase): activating, (12% of 57 samples, TCGA_WXS_UCS)
- BCLAF1 (BCL2 associated transcription factor 1): loss of function, (4% of 57 samples, TCGA_WXS_UCS)
- NF1 (neurofibromin 1): loss of function, (5% of 57 samples, TCGA_WXS_UCS)
- PPP2R1A (protein phosphatase 2 scaffold subunit Aalpha): activating, (26% of 57 samples, TCGA_WXS_UCS)
- LRP1B (LDL receptor related protein 1B): activating, (7% of 57 samples, TCGA_WXS_UCS)
- ROBO2 (roundabout guidance receptor 2): loss of function, (4% of 57 samples, TCGA_WXS_UCS)
- BCOR (BCL6 corepressor): loss of function, (4% of 57 samples, TCGA_WXS_UCS)
- RB1 (RB transcriptional corepressor 1): loss of function, (5% of 57 samples, TCGA_WXS_UCS)
- PDGFRB (platelet derived growth factor receptor beta): activating, (9% of 57 samples, TCGA_WXS_UCS)
- WNT1 (Wnt family member 1): loss of function, (29% of 7 samples, ICGC_WGS_UCS_UTCA_FR_2019)
- CHD4 (chromodomain helicase DNA binding protein 4): loss of function, (16% of 57 samples, TCGA_WXS_UCS)
- ZBTB7B (zinc finger and BTB domain containing 7B): loss of function, (9% of 57 samples, TCGA_WXS_UCS)
- TP53 (tumor protein p53): loss of function, (57% of 7 samples, ICGC_WGS_UCS_UTCA_FR_2019); (79% of 57 samples, TCGA_WXS_UCS)
- PIK3CA (phosphatidylinositol-4,5-bisphosphate 3-kinase catalytic subunit alpha): activating, (29% of 7 samples, ICGC_WGS_UCS_UTCA_FR_2019); (33% of 57 samples, TCGA_WXS_UCS)
- PIK3R1 (phosphoinositide-3-kinase regulatory subunit 1): activating, (11% of 57 samples, TCGA_WXS_UCS)
- SPOP (speckle type BTB/POZ protein): activating, (7% of 57 samples, TCGA_WXS_UCS)
- ERBB3 (erb-b2 receptor tyrosine kinase 3): activating, (7% of 57 samples, TCGA_WXS_UCS)
- FBXW7 (F-box and WD repeat domain containing 7): activating, (37% of 57 samples, TCGA_WXS_UCS)
- PTEN (phosphatase and tensin homolog): activating, (29% of 7 samples, ICGC_WGS_UCS_UTCA_FR_2019) | loss of function, (16% of 57 samples, TCGA_WXS_UCS)
- FAM135B (family with sequence similarity 135 member B): loss of function, (5% of 57 samples, TCGA_WXS_UCS)

Gene list: Driver genes in UCS
Parent terms: is a Cancer driver genes, all tumour types
